HDGFL3 (HDGF like 3) (part 1 of 4)
Homo sapiens, GTRD 20.06

Method: at least one ChIP-seq meta-cluster of the factor in the promoter, -1000 to +100 bp from the transcription start site

Bound genes (9350):
ENSG00000267334, ST7-OT4, MKRN1, HEBP1, AC005229.4, KLHL29, RNU6-2, AL035461.2, ENSG00000229122, ENSG00000280377, SNORD15B, B4GALNT1, RNU4ATAC15P, CARNMT1, OARD1, ANO7, AJM1, CAMKK2, ENSG00000267642, MLXIPL, C19orf47, AFF2, RAB33B-AS1, UBXN2A, DENND2A,
ENSG00000283619, LOC105373888, PDE6B, CDHR2, AC087721.1, ENSG00000258568, ZNF501, ENSG00000283411, ENSG00000279916, SMAD3, ZNF70, SYNE2, IL2RG, CDIPT, HMOX2, ENSG00000229970, AL359091.5, TPCN1, NOM1, TEX56P, LMF2, SAMD8, MTCP1, INTS15, LINC-PINT,
SLC12A5-AS1, MYO7A, IKBKG, ENSG00000261420, AL354674.1, ENSG00000232901, MGST1, TOP3A, P3H3, ENSG00000254854, LINC02204, SCTR, ENSG00000278993, KRTDAP, FAM86KP, RN7SL309P, CDC27, C9orf43, RND2, SCARF1, RPRD1B, RBM14-RBM4, PLIN2, FOXD3-AS1, SRR,
CCDC88C-DT, SLC45A3, SGK1, USHBP1, PRR22, CNOT3, FLCN, MIR4746, YJEFN3, GAL3ST1, ATP5MC2, CFL1, SCAI, RSRP1, ENSG00000283332, ENSG00000258774, GFAP, PER3, OTOP1P1, ZNF142, RNF157, CYP4Z1, HEXD, SHB, PRDX2,
CLIC4, LRRC43, CA4, ENSG00000225530, ZC3H12D, RNA5SP439, CCDC188, LINC03146, USF1, ADD3, SENP8, MIR6753, AARS1, PCYT2, AP006287.2, PDCD6IPP2, SOX9-AS1, MAN2C1, NUP214, SERPINF2, MIR3667HG, ZNF398, MYH3, PLEKHG5, AC139768.1,
ENSG00000231909, AC139149.1, ASCC2, SLC30A1, UCKL1, LRRIQ3, PGD, ENSG00000229213, AL138831.1, PIK3CA, TPD52L2, FCGRT, ATP5F1D, PTK2, CRMP1, TFDP2, ZNF771, CES4A, RNU6-1048P, RNF130, KANSL1-AS1, LAMA5-AS1, WRAP73, ENSG00000200084, MAP1LC3B,
VPS9D1, CNOT9, TAF1, ENSG00000233246, CCDC170, RSPH3, IDI2-AS1, TMED7-TICAM2, LINC00501, ENSG00000272694, MAP4, CEP295NL, GATD1-DT, WTIP, PELP1, TATDN2, TTPAL, CLEC18B, NT5DC1P2, ACTG1, CIBAR1-DT, MPPED1, BAIAP2L2, PCDH9, HDAC5,
AKT2, GATA5, AAAS, HNRNPAB, AC100835.1, CCT3, WDR86-AS1, CCDC154, ACE, NACC1, TPRN, MAT2B, C19orf67, ENSG00000237945, AC002456.1, AC100821.2, ENSG00000278694, SLC33A2, CDH24, GATA3, ENSG00000228335, AC006547.2, TMEM265, GRIN2C, SUPT6H,
CHST8, ENSG00000267750, ENSG00000253553, AKAP1, ASH1L, MIER1, EIF4EBP2, GAL3ST4, KCNC4-DT, PHLDB1, CSTB, ANKRD52, AC002553.1, WWC3, IL16, AC106739.1, TARBP1, ENSG00000283220, HOXB2, ZBTB7B, AC015574.1, SNORA74A, MFNG, DCLRE1A, CANT1,
AC007493.2, AL645608.4, WDR44, RN7SL750P, ENSG00000251550, NSD2, AC001226.1, STEAP3-AS1, NR4A1, TMEM129, RAPGEF1, FAM20A, ACTL10, ENSG00000259424, C19orf48P, AP006621.2, GRM2, MIR33B, RO60, AC127024.5, CTPS2, NECTIN3, AC018553.2, SPNS3, LOC124906712,
PRR23B, AC027796.1, HK3, AL139287.1, TMEM11, AL513327.1, HSF5, ABCB10, FSTL1, NUCB1, MAP3K4, C21orf58, KLF2-DT, RNU7-50P, SOD2, AC138028.3, LOC392145, RRS1-DT, LINC01589, FAM161B, LOC124904890, CD82, FBXL6, CLEC4C, RN7SL62P,
YWHAG, ENSG00000204894, BPIFB9P, AL118522.1, ALOX5AP, DLGAP4, RPS12P29, HEATR5B, ENO2, MAGI2-AS3, HMX3, GRAMD1B, SFPQ, PTGES3L, ST3GAL1, KDM6A, RPL10A, TATDN3, COQ5, AC007731.3, ENSG00000235159, MIR6819, DGKQ, ENSG00000267432, ATP5F1B,
LOC124903372, C6orf136, AIRE, MKNK2, DSC3, HEYL, UBE2V2P4, SNRNP27, NEMF, UNC119B, CDC42BPB, PPIG, RPL17P7, UBE2Q2P13, USP4, GGT1, PHYHD1, ENSG00000276538, ZNF207, WDR45, ZNF10, ENSG00000259788, GSTK1, TONSL, CERCAM,
ENSG00000272931, UNC45A, DRD1, GRAMD2A, MINK1, RTL5, CKS1B, KCNQ1-AS1, UNC5B-AS1, ACIN1, TELO2, MRPL1, PIK3C2B, FUZ, TRA2A, TOLLIP, KIF21A, MIR4634, SLF1, C17orf67, INSR, EPB41L2, ENSG00000273154, ICAM3, PLEKHA3,
GOLGA7B, ADAM12, ENSG00000273249, ARMC7, TMEM40, CNOT6L, TACO1, TM2D3, DNAJA4, BAP1, ENSG00000230603, CMTM7, RMDN3, DPEP3, ENSG00000279601, SOX8, SHPRH, JUP, CMTM3, CSRNP2, TXNDC15, RTKN, RBM25, MIR616, LYST,
ENSG00000279059, KLHL26, ENSG00000235174, ENSG00000281635, LDLRAD3, XAF1, TPCN2, HEXIM2, NUTF2, GGA1, NARF, SLC25A28, UBXN8, ENSG00000197536, HSD17B6, ACLY, MGAT1, ELOVL2-AS1, AMFR, TRIM63, ADAMTS7, STOML1, ENSG00000189089, ZMYM6, WDR90,
AMD1, KCNH4, LHX2, SPTBN4, PYGB, HOMER3, ACTMAP, ENSG00000251461, RAB3IL1, LRRC37B, LOC100287808, AF015720.1, NADK2, S100A11, H3-4, AL031710.2, PDE6D, ENSG00000277986, CCND1, NAGLU, RASAL2-AS1, LINC01770, MRPL53, DHX30, ENSG00000264589,
CA11, AC020910.5, NAA10, ERG, LOC100288123, USP10, RNF4, KCNK1, PDK3, BACC1, ENSG00000267036, AC005005.4, EXOC7, ASPDH, AC012358.3, AL353708.3, AC009133.4, AC090589.2, HTT-AS, ENSG00000229492, RPS19P2, ZC3H4, MYL9, KCP, ABHD11,
LHX4, AC008736.2, ASXL3, TCF7, ZNF746, CCDC183, MRPL20, MMS19, ADAMTSL5, FAM117A, BRF1, ZC3H6, THADA, AC026954.3, ENSG00000219433, CLDN23, ENSG00000278941, RABEP1, ENSG00000233827, MBLAC2, DNASE1L2, TIA1, MEMO1, TWF2, RER1,
BMP2K, CARD14, GPR180, NLE1, LIMS2, EVA1C, DDX3X, MIR4500HG, ENKD1, FOXE1, PSD, TCP1, MIR4740, TMEM107, FLT1, QKI, IGF2BP3, ABCC3, ENSG00000204121, RPH3AL, RNF19B, ENSG00000226756, PLAGL1, ENSG00000279365, ENSG00000279748,
KLHL27, RPL21P5, ENSG00000213160, LIN37, MIR941-3, HADHA, RABL6, NCK2, ENSG00000267140, CCDC148, VPS28, AC087289.1, SDC1, ENSG00000213228, TP53I13, GTF3A, IFI35, ALG12, DENND10, MCM3AP-AS1, GCN1, JAG2, AC006111.2, APOLTP, JCHAIN,
AC130324.2, SELENOM, ATG9A, SNX8, RN7SL266P, CDC42SE1, BTNL12P, NOP14, BAG3, AMZ2P1, BRCA1, AK5, HOXA6, GRK2, RBBP4, OSBPL9, ADAMTS1, SS18L1, GLI4, N4BP2, NR4A2, RHBG, PHKG2, ARHGEF28, MIR3185,
ENSG00000249590, MCTS1, DYRK1A, SAV1, SLC27A3, PHF21B, RELA, MRPS31, RPL39, KLC2, MYORG, HOPX, GNPTAB, RN7SL557P, ZFC3H1, PSEN2, ARFGAP3, FPGT, AL138762.1, PIP5KL1, RHBDD3, PKNOX1, NEDD4L, FBXL18, ENSG00000283396,
PRDM12, DHFR2, F12, NMT2, CYBA, XKRX, ENSG00000214812, MSX2, TPM4, C8orf58, MIR1271, INSIG1-DT, TRIM67, CHD3, COL17A1, ENSG00000260924, GEMIN5, SYTL1, APIP, PRICKLE3, HOXA11-AS, DPM1, TBCD, FAM114A2, CCNC,
RIC8B, DHCR7-DT, PRAM1, ENSG00000262099, PEPD, GCSH, HNRNPH1, PDP1, ZBTB33, DYSF, RASL11A, DOP1B, C1orf115, MIR26B, REXO1, NLGN1, AC015912.3, RNU6-118P, PCTP, ENSG00000229239, PGM3, RTL6, LSG1, CNTRL, GPHN,
LOC105373974, PPAN, AC034102.6, ARHGDIA, IFT54, AC106028.2, RGS12, MYL12-AS1, RCN3, CLIP3, LIME1, TMEM70, TRRAP, SPATA20, RAPGEF4, KIAA2013P1, SEC23IP, ENSG00000259910, ST6GALNAC6, FABP3, AC091588.2, FBRS, ENSG00000265460, GP1BA, RNU6-1088P,
YAF2, LINC00311, CRIP1P3, SLC25A1, GLTC1, ENSG00000249116, PRRG4, SLC20A2, SYNGR2, ENSG00000229759, ENSG00000258090, COG6, REEP6, ATF4, PDE3B, RPUSD3, PARP6, PSRC1, STMN1, PURA, AC009878.1, PEX26, CPM, MED15, SLC25A45,
ENSG00000229947, ENSG00000196605, RASD1, HOOK2, MZF1, ENSG00000218198, UGGT1, TMEM203, FAM131B, SLC16A1, POU3F1, LINC02710, MECR, SNTG2-AS1, BZW1, TTC28-AS1, EIF4EBP1, SLC16A9, HDAC11, U2SURP, PICK1, TARM1, INHBC, TXNRD1, GSDMD,
CCND3, CEP170, CDCA7, ENSG00000237347, SHKBP1, ENSG00000282774, ENSG00000283084, ENSG00000228485, ACACA, AC021549.1, DNAH14, DNAJB6, TBC1D9B, GUCY2D, REL-DT, ENSG00000248375, ALDH2, CSK, TBC1D4, ENSG00000244649, CD68, AC068792.1, GGNBP2, ENSG00000228943, ENSG00000250264,
SMAD9, TRMU, PDHB, SAMM50, ESPL1, ATF5, DNAJC18, HCFC1, TKT, AC007881.2, ICA1, NEU1, SLC25A19, IRX3, SAMD14, RN7SKP167, PEAK1, MRNIP, SLC15A1, RPL13AP5, RNU11, SMARCB1, AEBP2, IL17RB, DNMT3B,
SYT5, AF127577.2, C6orf163, TLE4, KIFBP, EIF4A3, AC008060.2, GSG1L2, PPARD, KAT2A, NEK4, PCMT1, QARS1, DEAF1, OTULINL, GPN3, SAMD11, ENSG00000272980, TRMT61B, MOSPD3, FBXO17, AL139286.2, AL138787.2, LMF1-AS1, SEZ6L2,
XPOT, RPS2P29, SRRD, CEBPG, NFE2L1-DT, DPM3, SYAP1, GLRX5, ENSG00000279781, SULF2, SYNPO2L, RNF227, ASB18, MIR4749, GCLC, ENSG00000279785, FRMD1, TTLL3, FBLN2, AL645608.8, B4GALNT2, SNRNP70, ENSG00000272459, LZTFL1, GFPT2,
CLEC4OP, ENSG00000266473, LMNB2, GNMT, EXOC3, ENSG00000176700, SPON2, AC005696.1, LRP10, ENSG00000266913, PDAP1, MIR6075, MFSD8, IFT20, HM13, MIR941-1, SYS1, SNORD117, HDAC2, TRAPPC6A, ASCC1, MRPL58, AL136304.1, SQSTM1, FTSJ1,
AC027601.4, SLC35D1, EIF2D, UGT1A9, GSTM3, TEKT2, MRPS34, PRICKLE1, MTMR9LP, ANXA4, ZDHHC7, CR936218.2, ENSG00000229401, ZNF281, AL772202.1, ADGRD2, KPNB1-DT, MIR3944, PPAT, HIVEP3, SNORD88C, DDX27, ENSG00000279414, SLC26A1, BCORL1,
PPP4R3A, MIR1226, ENSG00000264527, LMO7, ENSG00000233313, IDI1, PFKL, MADCAM1, UBR5, HDAC11-AS1, LOC101929270, CD3G, KCTD5, DPH7, ROGDI, ENSG00000254670, ZC3H12A, ARHGAP8, QPRT, ENSG00000172014, LCN12, PHLPP2, GOT2, AC015726.2, ENSG00000243404,
ZCCHC8, LIPG, AC003101.2, BOP1, LOC124904813, STOM, PPP1R16A, AC005726.5, SASS6, AP001790.1, DIPK1B, SERHL2, FAM221B, ENSG00000280062, MTHFD1L, TRMT10B, HCRTR1, RPS14, ARL8B, ST8SIA6, ADCK1, ERLEC1, NRP2, NPHP4, STOX1,
CDC40, SNORD93, PLXDC2, AC104794.3, AC073052.2, MIDEAS, H3P31, RNU4-32P, DCUN1D4, ENSG00000236018, RN7SL248P, NDE1, NPTX1, ENSG00000259109, SNORA36A, H3-3B, SNORA31, LOC375196, ENTREP3, ZKSCAN2-DT, NFU1, FBXW4P1, LINC01204, TTC1, TUSC3,
TMEM263, ICAM5, PAK3, ENSG00000252888, SOWAHC, LGR6, PTPRJ, ZNF664, PSMD2, TTC23, CORO2B, ENSG00000275001, MYH6, DDX6, SELENOW, AL157888.1, NEURL1, ABCB6, NAP1L4, FAM89A, GPX4, MAP2K3, PRDX1, PLAU, RN7SL431P,
FCHO1, AC022784.3, ENSG00000258813, CHST12, USP21, EIF5, GLTPD2, WNT10B, MHENCR, GPR156, NISCH, AJ239328.1, ATG13, SEMA5B, AC073578.2, MEGF8, AC091588.1, ENSG00000229585, FKBP4, KLHL11, AC005726.3, AC024075.2, ENTPD2, BBOF1, SORBS1,
TPGS2, TSC22D4, ENSG00000274691, ARHGEF4, AL354956.1, EPN3, FAF2, ENSG00000228045, MGAT3, SMG1, PANK4, AL031587.2, MDGA1, PANO1, ENSG00000245694, CCDC97, MYOM1, EMBP1, PSMF1, OSER1, MTA1, RNA5SP200, CCNYL1, KCNQ2, UBN1,
TBXAS1, ACSL4, CHCT1, ENSG00000223935, EIF4E1B, ENSG00000260317, SOX18, ENSG00000279198, ENSG00000232230, TNNT3, HAUS1, GRK5, RNU6-190P, ENSG00000271040, ZNF181, SCUBE1, UHRF1, CCDC34, AC006449.2, NAPA, SINHCAF, RN7SKP276, QRICH1, ARHGAP45, ENSG00000262445,
UNC13D, CRIM1, PTH1R, HGFAC, RPA4, AC097468.3, MIR6859-1, PLAT, ENSG00000259319, LEFTY3P, VSIG10, ENSG00000249141, HTR6, MIXL1, ANKHD1, RN7SL836P, RPL23AP85, LOC124900275, AC007448.3, WIPF1, MIEF2, MFAP1, INA, PPT2-EGFL8, GFUS,
MIR647, NFIA, PRDM15, NDUFV1, RECQL5, LARP1B, RPLP0, VPS16, ASIC1, TATDN1P1, HADHB, ZC3H7A, JSRP1, PAPOLG, OSTF1, PCBP4, MINDY1, ATP7B, ENSG00000272645, LTB4R, TXNDC17, HIP1R, ENSG00000258301, ENSG00000225755, ANKRD13D,
ZBTB45, ENSG00000230866, ARHGAP33, DUSP4, ARHGAP4, PIEZO2, CARNS1, SASH1, SYS1-DBNDD2, AC109460.4, ENSG00000218672, NACA, NECTIN2, RN7SL521P, RPS13P1, MIGA1, ACTR8, REXO2, ENSG00000233203, ACSL1, ENSG00000275939, GUCY1A2, SNORD83A, KATNAL1, BAIAP2,
ZAR1L, INPP5A, EEA1, ABCB8, U62317.2, MTATP6P19, CREB3L1, KCNC3, ENSG00000234478, AL135960.1, CD151, TFG, SPINK4, URB1, POLR2L, HEXA-AS1, LECT2, PKD1-AS1, ENSG00000278592, ENSG00000237329, AC098484.2, GALNT10, PIERCE1, PATZ1, GNAT2,
WDR24, GNB1L, FAXC, PSMA3-AS1, PKDREJ, HSPA9, FEZF1-AS1, ABLIM2, MAP3K2, TMCO6, AP5B1, ENSG00000260889, DCDC2B, REV1, DENND5B, SLC26A6, PDLIM5, SRSF12, ENSG00000224888, AL355312.2, Z97652.1, PDXDC1, ENSG00000270287, RPS6KA5, LOC101927708,
AL645608.5, ENSG00000236200, CCDC85C, TRIM47, POLRMT, ACP6, PGLS-DT, PIM3, C1QTNF1, BSDC1, ENSG00000280003, ZNF263, ST6GALNAC3, ENSG00000204188, SNU13, ENSG00000254367, OR7E47P, URI1, AL844908.1, ECEL1P2, SLC6A12, RN7SL131P, COPE, ENSG00000261575, MORC2,
ENSG00000242507, ENSG00000283138, SNHG17, ENSG00000256108, TUBA1A, CCT8, ENSG00000275084, SLC2A5, RCOR2, IRF3, SATB1, LRRC71, SNORA66, AC027682.6, PTCD1, EME1, MIR5088, FOXA1, SLC18A2, IP6K2, PPP2R5C, PSMB4, ETNK2, AC104129.1, ENSG00000226864,
PTCH1, CCDC117, GCDH, AL021707.6, ENSG00000255145, SLC22A15, TYMS, ASAP3, SLC39A6, NCOR1, TMEM91, MATCAP1, OBSCN-AS1, SLC25A29, SEPTIN5, MBNL3, ENSG00000216775, ENSG00000280168, CIDEC, ENSG00000239911, ADA2, INO80E, ITGAL, PABIR2, RNU6-1196P,
ELSPBP1, Z98885.3, POLR1E, YIPF2, PHOSPHO1, RPL23AP79, WWP2, RNU6-828P, AC084018.1, TSR3, HROB, MCL1, AC007663.3, ACTG1P25, PSMC2, WTAP, LARGE1-AS1, NCOA1, JADE3, KCNQ5, HOXC-AS2, TTLL1-AS1, MBTPS1, ENSG00000233333, MND1,
AC067750.1, PYCR1, MRFAP1L2, TSC22D1, SCN3B, MOB4, PRNP, KANSL2, AL360219.1, LINC01347, AC109927.2, SPPL3, IQCC, IAH1, FERMT2, ENSG00000249650, AP2A2, RNU6-1231P, USB1, PCSK7, HIPK2, GGT5, TUBB3, ERF, GPCPD1,
ECI1, LYPD6, FAM86HP, UNC5B, MEIS3, AC005519.1, CSNK1G2-AS1, SSH2, LRCOL1, RPN2, ENSG00000262583, GSX2, MARS1, PTPRS, ENSG00000239969, MIR6071, TTC7A, HSPA12A, PLCB2, AP000944.1, MYOD1, TMEM259, FERMT3, ZNF362, MAF1,
RPL7P49, ESPN, FRA10AC1, LOC124900469, ENSG00000251279, EFCAB14, KNDC1, EIF3M, ATP6V0C, AL445190.1, PPHLN1, ENSG00000213904, TTLL12, RNU6-125P, PCMTD2, ENSG00000239659, MYO1C, C17orf113, SLC24A4, ENSG00000268938, ENSG00000280575, APOBEC1, SHARPIN, AGL, ENSG00000273720,
GPSM1, CKMT2-AS1, ENSG00000274547, RAB4A-AS1, MIR6754, U73169.1, LMBRD2, TPM1, MIR4726, ENSG00000265303, KRT16, ABCF1, LRBA, CCDC127, PCGF5, ENSG00000231665, RALGPS1, PPWD1, NRN1L, AVPR2, PRRT2, MPZL1, XPO1, PPP1R36, KLHL15,
RNU6-513P, TRAPPC4, MAPKBP1, UBIAD1, UGCG, SYNPO, UBTF, PIGL, CASQ1, CRCP, AC002059.1, ENSG00000240970, NAV1, CDKN2A, PITPNM3, PCNA, ENSG00000231625, QPCT, RAB8A, MRPL11, RABGAP1L-DT, HDGFL3, ZFP62, CD248, AP1M1,
ENSG00000267179, SEPTIN3, ENSG00000229259, SPECC1L, APCDD1, CPEB1, AC093278.2, CENPT, PRMT2IP, CPSF1, GALNT6, SLC4A11, UBC, RGS20, NADK, ENSG00000235415, SZRD1, TDRD10, ZNF581, ENSG00000269806, CACNA1G, SUPT16H, ENSG00000277460, LINC01979, IL10RA,
DENND2C, MRLN, MLXIP, FMNL1-AS1, SLC16A10, ZNF76, ENSG00000229413, PIK3R5, TOR1AIP1, GABARAP, MAP2K7, DNAAF1, PAK1IP1, SACK1G, MCM6, PSTPIP1, MIR4258, WDR59, C10orf88B, ENSG00000276828, ENSG00000279759, KISS1R, NACAP10, ARFGAP1, RNU6-850P,
MMS22L, ILKAP, ENSG00000267125, ENSG00000227054, WNK2, ARL2, ENSG00000264813, NIF3L1, PMS2CL, USP46-DT, SGTB, LINC01003, ZNF668, ENSG00000257345, KLF10, ENSG00000256100, NEDD9, ENSG00000179082, ZNF711, ENSG00000275784, SLC25A3P1, CYB561D1, USP54, ATP4A, MAN2A2,
OTOP3, MXRA7, ID3, AC099794.1, AL121992.3, EXTL3-AS1, ZNF337-AS1, NECAB3, AC106744.1, LGALS1, FOXP4-AS1, MPV17L, ENSG00000154874, ENSG00000269419, PRPF19, ENSG00000254779, SLC30A10, DNAJB5, GDPGP1, TEX54, TPM3, MED23, HEMK2, ACAA1, HMGB3P22,
ENSG00000188002, ARPC5L, JMJD4, AC015917.2, CA7, ZMIZ1, PXMP2, AFAP1L1, SEMA4B, MRPL17, TLE3, LRRC4, ENSG00000260371, C12orf57, LOC105372710, ENSG00000278013, LAMA3, PLXNB1, SMCR5, ENSG00000261793, EDRF1, ZKSCAN2, LAMA5, ENSG00000164053, NUP50,
AC064871.2, SCAF1, INTS5, PLEKHG6, RNU6-179P, EMX2OS, TIMM50, DMAP1, IL17RD, PBX1, BNIP3, ENSG00000270889, FAIM, MITD1, ADNP, TEX264, LOC124900271, ENSG00000229107, MTCL1, TMC8, AC087623.1, APPBP2, CDK19, ENSG00000280345, ZDHHC5,
FSTL4, SLC35G3, ARHGAP29-AS1, ANKRD13B, MCF2L, NXN, LOC105372295, SNORA55, ARFGEF3, ADAD2, LOC107984970, RASA2-IT1, GID8, TAP2, ARHGEF16, ADAMTS10, ENSG00000213303, AC098479.1, ENSG00000246575, ENSG00000228638, KDELR1, PSME3IP1, DPP9, SEMA4A, PARP12,
ENSG00000275956, ENSG00000250770, SIN3B, MIA, SFSWAP, LRR1, IZUMO4, ADRA1D, ATXN7, SEPTIN10, SCD, AL450344.3, LRRC51, DPP7, CDC42BPG, GSK3B-DT, TSR1, AL136131.3, COMP, CRYZL1, ENSG00000196433, PHYKPL, ENSG00000235361, B3GNT4, RBFOX2,
ENSG00000226944, CD3D, DROSHA, LIPT2-AS1, LINC01969, TSPAN5, PALD1, ANKRD19P, ARF1, ENSG00000263809, ESYT2, ARID1A, HERPUD2-AS1, ZNF703, ENSG00000279758, WDR37, ENSG00000196295, TFAP2C, ENSG00000256943, FSCN1, SUN1, SLC39A4, CMYA5, ACY1, EFNA4,
YPEL1, ENSG00000275437, ADISSP, SPATA12, SLC5A3, KLK5, ENSG00000226148, SUB1, ARHGEF37, ENSG00000254843, MAPK8IP3, SNX5, CNOT12, PGLS, FOLR2, FAM131B-AS2, ENSG00000231856, AL390294.1, KCNH1, DUSP18, TDRD12, TMUB2, INTS11, ENSG00000275645, HOXB3,
STYX, ERBB3, ATP8B2, KIAA1328, ASPA, ZNF783, LINC01198, PPARGC1B, ACOT7, TCERG1L, SENP6, AC139887.1, FAM193B, ERVK3-1, ENSG00000269019, BCRP3, NELFB, PLEKHA8, GRK4, LMNTD2, ARL9, PLXNB2, CHMP6, ENSG00000235829, GLUD1,
PLSCR4, RTF1, SCARB2, DOK3, RAD17, CMTM8, TOP2A, CIMIP2B, GRAMD1A, ACOX1, NR2C1, ZYG11B, MKKS, LOC101929536, SPECC1-DT, MIR3186, SRSF4, HOXA4, PRMT1, ENSG00000229582, MADD, MLLT1, PTP4A1, ENSG00000137843, FBXL8,
PITX1-AS1, AP006621.1, EMX1, EXT1, GZF1, ENSG00000221042, SLC2A4, HOXC6, MILIP, AC005306.1, NEXN, DTNB, DNM1, CINP, TSPAN12, IDH1, TUNAR, FAM178B, MTND5P1, CALHM2, ALG9, DLX1, ADD3-AS1, AKAP7, GPS1,
DNAH17, LHFPL7, LOC100421100, LY6G5C, PRPF6, RNU6-930P, PNPLA2, TMPO, SMOC2, ZSCAN16-AS1, H4C4, ENSG00000226355, ENSG00000260526, CDIPTOSP, TNFRSF1A, ENSG00000245281, CATSPERH, POFUT2, ENSG00000224412, APBA1, B4GALT6, PLS3, CLYBL, MIR6720, SOCS3-DT,
MIR106B, LIG1, EPHX1, SIGIRR, DOCK7, UTRN, COL18A1-AS2, UBE2C, NKAIN2, RUNDC1, SH3GL3, TSEN34, TTC39A, PMPCA, TBC1D29P, SMIM29, EGFL7, TMEM184B, ZNF146, CC2D1B, PIEZO1, HSF1, CFAP276, BSG, ENSG00000256950,
PPP2R5D, RNF40, STAT5A, ARMH3, GARIN5A, RALGDS, AKAP8L, SPINT2, ENSG00000224301, KLK6, KCTD13, LGI3, CTTN, NFATC3, BEND6, AC093512.1, UBE2M, ERCC8, CHDH, AC073046.1, CCM2L, RN7SL616P, ERN1, RPL36P20, AC005899.3,
SLC45A4, LINC02078, RNF26, SYCN, ENSG00000263917, GET4, ICA1L, TGIF2LX, MIR3936HG, TBC1D17, UBR4, FGF8, SEMA6C, RNU6-640P, COMMD7, RPS2P32, EZH1, RPL3L, DHRS12, RBM44, MYO9B, SPATA21, NUDT17, BCAP31, WFIKKN2,
DCAF1, JAG1, PRMT6, ENSG00000254812, MIR548Z, HNRNPF, FZD9, ENSG00000204060, ZNF710, GGTA1, RTN4RL2, ENSG00000280040, PITX1, ENSG00000229820, ZNF518B, TPK1, GDF11, ENSG00000279382, FBP1, RHOBTB3, NUP205, C9orf78, RBM14, ZNF410, PROS1,
SLC29A1, PTTG1IP, GPATCH11, MYCBPAP, ENSG00000258569, SRP72P2, LRRC2, PPP1R3E, RHBDL1, ALG8, FOXH1, NOTUM, ZNF326, ATRNL1, DENND6A-DT, RNU1-47P, SNAI3, GFOD3P, LRP12, HMG20B, ENSG00000279432, AFG3L2, HMGA1, RNU4-53P, DAP-DT,
ARID2, FURIN, CROCCP2, ADCY1, PPP5D1P, ULBP1, AL031056.2, SMG7, SMC4, EEPD1, SND1, TULP3, ENSG00000278487, ZNF74, MYCBP2-AS1, HDHD5, UBAC1, SFTPC, ENSG00000260914, ENSG00000260213, ACSF2, EPB41L1, ALX1, GNG12, ECM1,
SNORD19B, ENSG00000279923, JKAMP, ENSG00000223503, ERCC1, SCARNA10, BICRA, TTC38, CRABP1, DSP-AS1, TSPAN11, YY1, FLT4, SYNM, FBLN1, LRRC24, TRMT1, RCSD1, DDX49, AMOT, NDRG2, CDK9, PTGR2, OAZ1, ARID5A,
COMMD6P1, SIM2, GUSBP11, AC020913.3, CCDC88C, NOCT, ENSG00000232489, IBA57, ENSG00000223799, NEK2-DT, RNU6-1307P, C19orf25, AC010997.2, TMEM260, UTP3, RN7SL560P, RBM38, TOB2, BRD3OS, CPE, USP39, GPAT4, F10, YBX1P4, SLC35E4,
JPT1, RPAP3, NUCLEOLIN, ZNF212, MIR3190, HOXA-AS3, ENSG00000242634, UBE2Z, EZR, RNY4P3, PYGO2, ZNF467, ENSG00000258197, LIPH, IPO9, GLRX2, PXN, TSSK6, AP000553.3, TRAPPC8, KCNQ1, BAZ2A, SMIM5, TDRD6, PLXNA1,
ENSG00000243679, IMMP2L, C1orf216, HSD17B10, RCN2, LAMTOR5, SSU72, AFMID, PPP3CA, ANO1, VCL, RNU6-1214P, RPS20P6, DYNLT2B, LRRC37A3, TASOR, UPF1, ENSG00000279930, DET1, EEIG2, RPS6KC1, NACC2, ENSG00000261759, ABCA17P, RNASEH1-DT,
TUBD1, AC012306.2, KANK4, SLC44A3-AS1, SPNS1, PKDCC, ENSG00000279187, ENSG00000283620, GPC2, CDK2AP1, ERC2, GATA4, LINC00523, RN7SL692P, CPT1A, FAM110A, AL391834.2, LINC01260, MIF4GD-DT, EVI5L, PPP1R26, C6orf132, AC006064.5, FMR1, RNU6-1315P,
AC074032.1, LOC101926948, LRRFIP1, AC105177.1, TSC1, ABHD3, RPL27A, P4HA2, SH2D3C, AC092720.1, ZBTB17, ENSG00000197943, ATMIN, CAMKK1, SNORA61, TMEM59, AL353658.2, ENSG00000282885, ENSG00000253563, ENSG00000271353, BX255925.1, RACK1, BBS2, TRIO, ASPSCR1,
TMEM258, EPHB6, RSPH1, GAR1, TENT4B, ENSG00000271380, WIZ, PFDN5, CUEDC2, MIR6798, ISOC2, NFKBIE, NOC4L, RNY4P25, ENSG00000279699, DNTTIP2, BHLHE23, MAP3K9, RPL22, HAGLR, ENSG00000253288, RBBP8, ZCCHC2, VPS51, AC004528.2,
DELE1, DDX39B, ENSG00000250222, TGFBR3L, DENND11, MYL11, NOXA1, ZNF114, GEMIN4, NGB, PPP1R10P1, RPL4, RNU6-237P, TBXA2R, LY75-CD302, ZNF425, CBR3, PDXP-DT, ENSG00000265008, ANAPC11, AC100830.3, ENSG00000275997, SMIM1, FLT3LG, MCM9,
PPFIA1, RCOR3, S100A4, BNIP1, ENSG00000278484, TMEM158, ADAMTSL3, ZNF843, LINC00570, NUP88, CIBAR1, MIR589, AL139424.1, GRIN1, ENSG00000273596, AC092747.4, KCNJ10, ZNRF1, PKD1, PRR15, ANKRD11, XRCC6, RNA5SP323, LMTK1, GNAI3,
CTSD, TMEM8B, ERAP1, GLUL, RNF215, AL157871.6, GSE1, ZHX3, SHROOM1, ENSG00000263535, TLE6, MSANTD1, ZNF200, AL449423.1, RILP, CHST10, PRKAA2, ZBTB4, LINC00933, REEP5, PGS1, IL2RB, ENSG00000004866, CMTR1, METTL24,
GZMM, CDKN2B, CA10, MYO1F, AL365356.4, AL139420.2, CKM, ZCCHC24, ZDHHC22, DICER1, PHF13, SNHG5, HAPLN1, TOX, AC009065.3, PHF10, AL357936.1, RIPK1, AC092067.1, BPNT2, LAD1, EPB41, MED16, TTC28, DPF1,
VAV2, ENSG00000262133, PAIP1, TCN2, SAP130, BRSK2, LRP5L, DNAJA4-DT, MRAP, NAB2, AL138963.1, CLPB, IQCK, ELFN2, FAM181A-AS1, ATP11C, AL356299.2, LRFN5, TRPV2, UCN, ZP2, MALSU1, SPHK1, POLH, MTA2,
EXD3, ENSG00000231376, ACSF3, SLC15A4, AC010735.2, CERS5, SETP11, GFER, APPL1, RN7SL819P, ENSG00000228146, MSI2, TUBA1B, VPS37D, LINC00106, NPLOC4, MECP2, AC007906.1, AC105020.6, ENSG00000238164, SIDT2, FBL, GSEC, ABHD17A, ATP5IF1,
CERS2, DVL1, ENSG00000259775, ENSG00000259031, PSMB3, PYGM, ENSG00000280987, PIWIL4, GLCE, LETMD1, CDK6, LINC01686, COG1, TMIE, PISD, MAPK9, LOC105378798, MTA3, RAB26, LOC105376713, BBX, DCAKD, HMCN1, MIR218-1, ENSG00000259717,
AL049870.3, GPAA1, AP4M1, SSU72-AS1, SMG8, CBR3-AS1, NCOA6, STX5, NUDCD3, GALNT9, ENSG00000197912, TUBA3FP, DHRS1, LMO7-AS1, TRAM1, AC013394.1, CXADR, DPP9-AS1, AC116036.2, ENSG00000238123, CENPS, CUL3, NFX1, ENSG00000269469, RNASET2,
RPTOR, AXL, TAS2R12P, ATE1, FAM86DP, RYR1, DUSP8, BCL7C, FOXM1, KCNJ5, ENSG00000272525, C1orf167, ELMOD3, TRIB3, MZT2A, RPS6P1, NDNF, THBS3-AS1, NVL, ENSG00000237265, CXorf65, FUS, RNF167, CBLN3, SHMT1,
VARS1, ATL1, ANKRD9, MAPK12, CFAP119, SSBP3, EIF4A1, HECA, TSSK3, THAP4, SNHG7, TAS2R6P, SRRM2, UBR7, CD81-AS1, ENSG00000223599, NOL10, KSR2, RBPJL, SLC10A3, ENSG00000125514, IL15RA, SEPTIN1, C21orf91, VIL1,
C1orf50, RARS1, AC010809.2, CSPG5, ATP6V1E1, TMOD4, RPL3P1, SLC7A11-AS1, AL109976.1, AEBP1, NAA35, PABPC1, SLC2A8, KCNIP1, MIR345, ENSG00000174403, AQP5, GTF3C5, SEPTIN2, RREB1, PHYH, DPP3, SYNJ2, RAX2, ANKRD39,
USP7, OSBPL7, EBF4, SP2, ENSG00000271137, MYO15A, SAMD4B, SHISA4, EFNA3, MPND, TRIR, MDC1-AS1, MAMLD1, PACSIN3, AC008667.3, ENSG00000228340, ENSG00000236540, ARHGEF10L, IMMT, RBM33, DSG2, ENSG00000260944, RN7SL460P, DYNC1LI2, COX20
